microRNA set: Kifc2
Species: Mus musculus
Database: miEAA, miRTarBase mature

microRNAs (2):
- mmu-let-7b-5p
- mmu-miR-181a-5p
